Relations of Homo sapiens TBC1D5 in curated interaction databases, through Pathway Commons

TBC1D5 interacts with ANKFY1 (BioGRID) [PMID 35831314]; ANKRD27 (IntAct) [PMID 20923837]; AP2A1 (IntAct) [PMID 24603492]; AP2B1 (BioGRID) [PMID 35831314]; AP2M1 (IntAct/BioGRID) [PMID 16189514, 24603492, 31515488]; ATG13 (IntAct) [PMID 24603492]; ATG9A (IntAct/BioGRID) [PMID 24603492, 27934868, 34369648]; ATXN1 (IntAct/BioGRID) [PMID 16713569]; CBL (BioGRID) [PMID 36470425]; CCAR1 (IntAct/BioGRID) [PMID 30021884]; CDC42 (BioGRID) [PMID 31871319]; CFTR (IntAct) [PMID 36012204]; CHIA (IntAct/BioGRID) [PMID 32296183]; CUL3 (BioGRID) [PMID 35563538]; DCTN1 (BioGRID) [PMID 35831314]; DISC1 (IntAct) [PMID 31413325]; DLEC1 (BioGRID) [PMID 33961781]; DNM2 (IntAct) [PMID 24603492]; EDEM1 (BioGRID) [PMID 32423001]; EIF1AD (IntAct/BioGRID) [PMID 25416956, 31515488]; ESR2 (BioGRID) [PMID 29509190]; FAM13A (IntAct) [PMID 31900205]; FBXL7 (IntAct/BioGRID) [PMID 32296183]; GABARAPL1 (IntAct/BioGRID) [PMID 22354992, 25416956, 32296183]; GABARAPL2 (IntAct/BioGRID) [PMID 16189514, 25416956, 31515488, 32296183].
TBC1D5 interacts with HNRNPL (BioGRID) [PMID 28611215]; HSPA1A (BioGRID) [PMID 32687490]; HSPA1B (BioGRID) [PMID 32687490]; HSPA7 (BioGRID) [PMID 32687490]; HTT (IntAct) [PMID 32814053]; KRAS (BioGRID) [PMID 30639242]; LRRC73 (BioGRID) [PMID 33961781]; MAP1LC3A (BioGRID) [PMID 22354992]; MAP1LC3B (IntAct/BioGRID) [PMID 22354992, 35044719]; MFAP4 (BioGRID) [PMID 33961781]; MIB1 (BioGRID) [PMID 31462741]; NAA40 (BioGRID) [PMID 33916271]; NGB (BioGRID) [PMID 31405213]; NIN (BioGRID) [PMID 28718761]; NRAS (BioGRID) [PMID 30639242]; NTRK1 (BioGRID) [PMID 25921289]; PICALM (BioGRID) [PMID 35831314]; PLEKHA4 (BioGRID) [PMID 31091453]; PML (BioGRID) [PMID 34795231]; PNKD (BioGRID) [PMID 33961781]; PTPRR (IntAct/BioGRID) [PMID 27880917]; RAB11A (BioGRID) [PMID 37232246]; RAB25 (BioGRID) [PMID 37232246]; RAB4A (BioGRID) [PMID 37232246]; RAB7A (BioGRID) [PMID 34432599, 35831314].
TBC1D5 interacts with RAB9A (IntAct/BioGRID) [PMID 29568061]; RAC1 (BioGRID) [PMID 31871319]; RAC2 (BioGRID) [PMID 31871319]; RHOA (BioGRID) [PMID 31871319]; RHOD (BioGRID) [PMID 31871319]; RHOF (BioGRID) [PMID 31871319]; RHOG (BioGRID) [PMID 31871319]; RHOH (BioGRID) [PMID 31871319]; RHOJ (BioGRID) [PMID 31871319]; RIGI (BioGRID) [PMID 32513696]; RNF4 (BioGRID) [PMID 29180619]; SFN (IntAct/BioGRID) [PMID 36931259]; SNX1 (BioGRID) [PMID 35831314]; SNX2 (BioGRID) [PMID 35831314]; SNX27 (BioGRID) [PMID 34315543, 35831314]; SNX3 (BioGRID) [PMID 35831314]; SNX5 (BioGRID) [PMID 35831314]; SNX6 (BioGRID) [PMID 35831314]; SPSB4 (BioGRID) [PMID 33961781]; STYK1 (IntAct/BioGRID) [PMID 35384245]; TFRC (BioGRID) [PMID 34709727]; TGOLN2 (IntAct/BioGRID) [PMID 29568061]; TMEM17 (IntAct/BioGRID) [PMID 26638075]; TRIM67 (BioGRID) [PMID 36215168]; UBC (BioGRID) [PMID 28190767].
TBC1D5 interacts with ULK1 (IntAct) [PMID 24603492]; VPS26A (IntAct/BioGRID) [PMID 20923837, 22354992, 26186194, 26496610, 28514442, 33961781 and 2 more]; VPS26B (IntAct/BioGRID) [PMID 20923837, 22354992, 26186194, 26496610, 28514442, 33961781]; VPS29 (IntAct/BioGRID) [PMID 19531583, 20923837, 22354992, 24603492, 25416956, 28514442 and 4 more]; VPS35 (IntAct/BioGRID) [PMID 20923837, 22354992, 24980502, 33961781, 35271311, 35831314 and 1 more]; WASHC2A (BioGRID) [PMID 22354992]; WASHC5 (IntAct) [PMID 20923837]; XPO1 (BioGRID) [PMID 26673895]; YWHAB (IntAct/BioGRID) [PMID 24255178, 36931259]; YWHAE (IntAct/BioGRID) [PMID 36931259]; YWHAG (IntAct/BioGRID) [PMID 36931259]; YWHAH (IntAct/BioGRID) [PMID 36931259]; YWHAQ (IntAct/BioGRID) [PMID 36931259]; YWHAZ (BioGRID) [PMID 36931259]; ZBTB25 (IntAct/BioGRID) [PMID 32296183]; ZFYVE1 (IntAct) [PMID 24603492]; ZRANB1 (BioGRID) [PMID 35944360].